microRNA set: GO0017146 n methyl d aspartate selective glutamate receptor complex
Species: Homo sapiens
Database: miEAA, miRWalk GO mature

microRNAs (4):
hsa-miR-215-5p, hsa-miR-125b-5p, hsa-miR-192-5p, hsa-miR-335-5p
